nutrient uptake: decreased (cholesterol)
Nakaseomyces glabratus CBS 138, Candida Genome Database phenotype annotations

Parent terms: is a nutrient uptake: decreased

Genes whose perturbation gives this phenotype (2):
- ERG25 (methylsterol monooxygenase): repressible, haploid, classical genetics, repressing PMID:35399500
- AUS1 (ATP-binding cassette sterol transporter AUS1): null, haploid, classical genetics, microaerophilic conditions PMID:23475705; null, haploid, classical genetics, anaerobic conditions PMID:23448689
